Organism: Rattus norvegicus
Source: Rat Genome Database disease ontology annotations
Evidence codes: ISO sequence orthology

Genes annotated directly (1):
- C2cd3 (C2 domain containing 3 centriole elongation regulator): ISO from OMIM; ISO from ClinVar PMID:16199547

Disease: orofaciodigital syndrome XIV
An orofaciodigital syndrome that is characterized by severe microcephaly, trigonocephaly, severe intellectual disability and micropenis, in addition to oral, facial and digital malformations (gingival frenulae, lingual hamartomas, cleft/lobulated tongue, cleft palate, telecanthus, up-slanting palpebral fissures, microretrognathia, postaxial polydactyly of hands and duplication of hallux) that has material basis in homozygous or compound heterozygous mutation in the C2CD3 gene on chromosome 11q13.
Identifier: DOID:0060958
Synonyms: C2CD3-RELATED CONDITION; C2CD3-RELATED DISORDERS; OFD14; orofaciodigital syndrome 14; OROFACIODIGITAL SYNDROME TYPE 14
Parent terms: is a autosomal recessive disease; is a orofaciodigital syndrome
